Relations of Homo sapiens PDCD7 in curated interaction databases, through Pathway Commons

PDCD7 interacts with APP (BioGRID) [PMID 21832049]; ATG16L1 (BioGRID) [PMID 30196744]; CALM1 (BioGRID) [PMID 15840729]; CALM2 (BioGRID) [PMID 15840729]; CALM3 (BioGRID) [PMID 15840729]; CEP63 (IntAct) [PMID 31413325]; DDX39A (BioGRID) [PMID 32393512]; DHX15 (HPRD) [PMID 15146077]; DSCR9 (IntAct) [PMID 35914814]; EIF3J (IntAct/BioGRID) [PMID 30021884]; ELAVL1 (BioGRID) [PMID 19322201]; ESR1 (IntAct/BioGRID) [PMID 31527615]; FBXO7 (BioGRID) [PMID 27503909]; FEZ1 (IntAct/BioGRID/HPRD) [PMID 16169070, 16484223]; FEZ2 (BioGRID) [PMID 16484223]; H2BC9 (IntAct/BioGRID) [PMID 30021884]; HAP1 (IntAct/BioGRID/HPRD) [PMID 16169070]; LSM2 (BioGRID) [PMID 29395067]; MARK2 (IntAct/BioGRID) [PMID 26496610]; NANOG (BioGRID) [PMID 26687479]; NR3C1 (BioGRID) [PMID 31182584]; NUP62 (BioGRID) [PMID 33961781]; ODAD1 (BioGRID) [PMID 33961781]; OGT (BioGRID) [PMID 32994395]; P4HA1 (BioGRID) [PMID 33961781].
PDCD7 interacts with PCGF1 (BioGRID) [PMID 26687479]; PHF5A (BioGRID) [PMID 33961781]; POU5F1 (BioGRID) [PMID 26687479]; PRNP (BioGRID) [PMID 36543142]; PRPF40A (BIND/IntAct/BioGRID/HPRD) [PMID 15231748]; PTBP3 (IntAct) [PMID 22575643]; RAD18 (BioGRID) [PMID 31076518]; RAF1 (BioGRID) [PMID 36244648]; RNPC3 (BIND) [PMID 16096647]; RNU11 (BioGRID) [PMID 15146077]; RNU12 (BioGRID) [PMID 15146077]; RPL10 (IntAct/BioGRID) [PMID 26496610]; SF3B1 (HPRD) [PMID 15146077]; SF3B6 (HPRD) [PMID 15146077]; SMNDC1 (IntAct) [PMID 17353931]; SNRNP200 (BioGRID) [PMID 22939629]; SNRNP25 (HPRD) [PMID 15146077]; SNRNP35 (IntAct/BioGRID/HPRD) [PMID 15146077, 28514442, 33961781]; SNRPB (BioGRID) [PMID 33961781]; SNRPB2 (BioGRID) [PMID 33961781]; SNRPD1 (HPRD) [PMID 15146077]; SNRPD2 (HPRD) [PMID 15146077]; SNRPD3 (BioGRID/HPRD) [PMID 15146077, 33961781]; SNRPE (IntAct/BioGRID/HPRD) [PMID 15146077, 28514442, 33961781]; SNRPF (IntAct/BioGRID/HPRD) [PMID 15146077, 28514442, 33961781].
PDCD7 interacts with SNRPG (BioGRID/HPRD) [PMID 15146077, 28514442, 33961781]; SNRPGP15 (IntAct) [PMID 28514442]; SNRPN (IntAct/BioGRID) [PMID 28514442, 33961781]; SRSF7 (HPRD) [PMID 15146077]; WWOX (BioGRID) [PMID 24550385]; YBX1 (HPRD) [PMID 15146077]; ZCRB1 (IntAct/BioGRID) [PMID 28514442, 33961781]; ZMAT5 (IntAct/BioGRID) [PMID 28514442, 33961781]; ZRANB1 (BioGRID) [PMID 35944360]; ZRSR2 (IntAct/BioGRID/HPRD) [PMID 15146077, 26186194, 28514442, 33961781].
PDCD7 is in a complex with DHX15 (CORUM) [PMID 15146077]; PRKRIP1 (CORUM) [PMID 15146077]; PRPF8 (CORUM) [PMID 15146077]; RNPC3 (CORUM) [PMID 15146077]; SF3B1 (CORUM) [PMID 15146077]; SF3B2 (CORUM) [PMID 15146077]; SF3B3 (CORUM) [PMID 15146077]; SF3B4 (CORUM) [PMID 15146077]; SF3B5 (CORUM) [PMID 15146077]; SF3B6 (CORUM) [PMID 15146077]; SNRNP25 (CORUM) [PMID 15146077]; SNRNP35 (CORUM) [PMID 15146077]; SNRNP48 (CORUM) [PMID 15146077]; SNRPB (CORUM) [PMID 15146077]; SNRPD1 (CORUM) [PMID 15146077]; SNRPD2 (CORUM) [PMID 15146077]; SNRPD3 (CORUM) [PMID 15146077]; SNRPE (CORUM) [PMID 15146077]; SNRPF (CORUM) [PMID 15146077]; SNRPG (CORUM) [PMID 15146077]; SRSF7 (CORUM) [PMID 15146077]; TOE1 (CORUM) [PMID 15146077]; YBX1 (CORUM) [PMID 15146077]; ZCRB1 (CORUM) [PMID 15146077]; ZMAT5 (CORUM) [PMID 15146077].
PDCD7 is in a complex with ZRSR2 (CORUM) [PMID 15146077].